# glycerol-3-phosphate dehydrogenase (quinone) activity

Organism: Drosophila melanogaster
Source: Gene Ontology annotations
Aspect: molecular function
Evidence codes: IBA biological aspect of ancestor; IDA direct assay; IEA electronic annotation; IMP mutant phenotype; ISS sequence or structural similarity

Catalysis of the reaction: sn-glycerol 3-phosphate + a quinone = glycerone phosphate + a quinol.

Genes annotated directly (3):
- Gpo1 (Glycerophosphate oxidase 1): enables, IMP PMID:3147213; IMP PMID:41739562; IDA PMID:4340553; IEA; 1 more
- Gpo2 (Glycerophosphate oxidase 2): enables, IDA PMID:4340553; IEA; ISS; IBA
- Gpo3 (Glycerophosphate oxidase 3): enables, IEA; ISS; IBA

Identifier: GO:0004368
Parent terms: is a oxidoreductase activity, acting on the CH-OH group of donors, quinone or similar compound as acceptor
